# Stat1

Organism: Mus musculus
Source: miEAA, miRTarBase mature

microRNAs (20):
- mmu-miR-1195
- mmu-miR-125a-5p
- mmu-miR-125b-5p
- mmu-miR-146a-5p
- mmu-miR-19b-3p
- mmu-miR-23a-3p
- mmu-miR-297b-3p
- mmu-miR-3082-3p
- mmu-miR-3089-5p
- mmu-miR-3102-3p
- mmu-miR-351-5p
- mmu-miR-466a-3p
- mmu-miR-466d-3p
- mmu-miR-466e-3p
- mmu-miR-466n-3p
- mmu-miR-467g
- mmu-miR-669f-3p
- mmu-miR-669m-3p
- mmu-miR-709
- mmu-miR-875-5p
